# REACTOME_FIBRIN_FORMATION

Organism: Mus musculus
Source: MSigDB 2026.2.Mm, Reactome pathways

Fibrin formation

Members (13):
F13a1, Proc, Serpine2, F13b, Serpina5, Fgb, Fga, Itgb3, Serpind1, Serpinc1, Itga2b, Fgg, F2

Exact source: R-MMU-9769733
